microRNA set: GPN2
Species: Homo sapiens
Database: miEAA, miRTarBase mature

microRNAs (34):
- hsa-miR-1281
- hsa-miR-150-5p
- hsa-miR-1914-3p
- hsa-miR-1915-3p
- hsa-miR-193b-5p
- hsa-miR-197-3p
- hsa-miR-1976
- hsa-miR-20a-5p
- hsa-miR-411-5p
- hsa-miR-4264
- hsa-miR-4279
- hsa-miR-4307
- hsa-miR-4485-5p
- hsa-miR-4722-3p
- hsa-miR-4726-3p
- hsa-miR-4735-5p
- hsa-miR-4775
- hsa-miR-498-5p
- hsa-miR-5194
- hsa-miR-552-3p
- hsa-miR-562
- hsa-miR-5697
- hsa-miR-590-3p
- hsa-miR-622
- hsa-miR-6727-3p
- hsa-miR-6738-5p
- hsa-miR-6747-3p
- hsa-miR-6758-5p
- hsa-miR-6764-5p
- hsa-miR-6778-3p
- hsa-miR-6814-5p
- hsa-miR-6832-5p
- hsa-miR-6840-3p
- hsa-miR-6856-5p
